Organism: Drosophila melanogaster
Source: Alliance of Genome Resources curated wild-type expression

Genes expressed here (11):
- bbg (big bang): (pharate adult stage P9, immunohistochemistry) PMID:16423565
- cindr (CIN85 and CD2AP related): (pupal stage P7, immunohistochemistry) PMID:18362180; (pupal stage P6, immunohistochemistry) PMID:18362180
- E(spl)m8-HLH (Enhancer of split m8, helix-loop-helix): (pupal stage P6, immunohistochemistry) PMID:16710366
- Fatp1 (Fatty acid transport protein 1): (adult stage, in situ reporter) PMID:22844251; (adult stage, immunohistochemistry) PMID:22844251
- ft (fat): (pupal stage P6, immunohistochemistry) PMID:20110315; (third instar larval stage, immunohistochemistry) PMID:20110315
- gl (glass): (P-stage, immunohistochemistry) PMID:8187644; (third instar larval stage, immunohistochemistry) PMID:8187644
- klu (klumpfuss): (pupal stage, RNA in situ) PMID:15172685
- morgue (modifier of rpr and grim, ubiquitously expressed): (pupal stage, RT-PCR) PMID:12021768
- Psn (Presenilin): (pupal stage P7, immunohistochemistry) PMID:10662508; (pupal stage P6, immunohistochemistry) PMID:10662508
- rst (roughest): (pupal stage, immunohistochemistry) PMID:11324581; (pupal stage, RNA in situ) PMID:7503814
- ttk (tramtrack): (pupal stage, immunohistochemistry) PMID:10224262

Structure: secondary pigment cell
Interommatidial pigment cell that lies between the edges of adjacent ommatidia. It contains the red screening pigment pteridine, as well as ommochrome granules. Together with tertiary pigment cells, it secretes the lens between the facets.
Identifier: FBbt:00004232
Parent terms: is a pigment cell; is a interommatidial cell
